Organism: Homo sapiens
Source: miEAA, GO Annotations indirect mature

microRNAs (61):
- hsa-miR-21-5p
- hsa-miR-664a-3p
- hsa-let-7a-2-3p
- hsa-miR-4762-5p
- hsa-miR-493-5p
- hsa-miR-300
- hsa-miR-6762-3p
- hsa-miR-10a-3p
- hsa-miR-4680-3p
- hsa-miR-382-5p
- hsa-miR-6735-5p
- hsa-miR-5689
- hsa-miR-1827
- hsa-miR-27b-5p
- hsa-miR-3936
- hsa-miR-5187-3p
- hsa-miR-615-3p
- hsa-miR-6879-5p
- hsa-miR-18a-3p
- hsa-miR-193b-3p
- hsa-miR-6842-3p
- hsa-miR-526b-5p
- hsa-miR-3922-3p
- hsa-miR-136-5p
- hsa-miR-4435
- hsa-miR-2467-3p
- hsa-miR-5000-3p
- hsa-let-7a-5p
- hsa-miR-183-5p
- hsa-miR-4668-3p
- hsa-miR-210-3p
- hsa-miR-340-5p
- hsa-miR-4760-3p
- hsa-miR-196a-5p
- hsa-miR-4436b-3p
- hsa-miR-4738-5p
- hsa-miR-3176
- hsa-miR-604
- hsa-miR-520d-5p
- hsa-miR-1182
- hsa-miR-4666b
- hsa-miR-4779
- hsa-miR-647
- hsa-miR-92a-3p
- hsa-miR-421
- hsa-miR-4632-5p
- hsa-let-7b-5p
- hsa-miR-302a-5p
- hsa-miR-4436a
- hsa-let-7c-3p
- hsa-miR-524-5p
- hsa-miR-3613-5p
- hsa-let-7g-3p
- hsa-miR-7843-5p
- hsa-miR-3190-5p
- hsa-miR-4700-3p
- hsa-miR-369-3p
- hsa-miR-30b-5p
- hsa-miR-3163
- hsa-miR-7844-5p
- hsa-miR-4427

microRNA set: cohesin loader activity (GO:0061775)
